Organism: Homo sapiens
Source: Orphanet rare diseases and associated genes

Associated genes (1):
- GATA1 (GATA binding protein 1): disease-causing somatic mutation(s), PMID:14636651

Disease: Transient myeloproliferative syndrome
A rare hematologic disease characterized by clinical and morphological findings indistinguishable from those of acute myeloid leukemia, typically occurring in newborns with Down syndrome. Peripheral blood and bone marrow blasts display features suggestive of megakaryoblasts. In addition to trisomy 21, acquired GATA1 mutations are present in blast cells. Patients may be asymptomatic or present with thrombocytopenia, less commonly other cytopenias, leukocytosis, hepatosplenomegaly, jaundice, ascites, respiratory distress, bleeding, and pericardial or pleural effusions. Most patients undergo spontaneous remission within the first three months of life, although some may develop life-threatening hepatic, renal, or cardiac complications.
Identifier: ORPHA:420611
Parent terms: is a Myeloproliferative neoplasm
